Set: hair follicle degeneration
Species: Mus musculus (genes given as human orthologs)
Database: Harmonizome dataset MPO Gene-Phenotype Associations
Description: a retrogressive impairment of function or destruction of the hair follicle (Mammalian Phenotype Ontology, MP_0003413)
Link: http://www.informatics.jax.org/searches/Phat.cgi?id=MP:0003413
Set type: phenotype
Association: gene-phenotype associations from phenotyping studies of knockout mice
Measurement: association by various assays depending on phenotype

Genes (9):
PFKL, KRT17, SLC30A4, CTSV, DSG4, HR, MPZL3, AARS1, DSC1
